# Pcyt1b

Organism: Mus musculus
Source: miEAA, miRTarBase mature

microRNAs (3):
- mmu-miR-712-5p
- mmu-miR-541-5p
- mmu-miR-1942
